Pathway: Urokinase Action Pathway
Species: Mus musculus
Database: SMPDB, Enrichment Map gene sets
Identifier: SMP0000284
Note: members projected from human orthologs

Genes (20):
Col1a1, F10, F11, F12, F13a1, F13b, F2, F3, F5, F7, F8, F9, Fga, Fgb, Fgg, Ggcx, Klkb1, Plat, Plg, Vkorc1
